Organism: Homo sapiens
Source: Enrichr library Enrichr Users Contributed Lists 2020
Set type: gene lists contributed by users
Resource: https://maayanlab.cloud/Enrichr

Genes (100):
- GCDH (glutaryl-CoA dehydrogenase)
- SLC16A2 (solute carrier family 16 member 2)
- HNRNPA1 (heterogeneous nuclear ribonucleoprotein A1)
- ZMPSTE24 (zinc metallopeptidase STE24)
- CCDC22 (CCC complex scaffolding subunit CCDC22)
- ALS2 (alsin Rho guanine nucleotide exchange factor ALS2)
- SMN1 (survival of motor neuron 1, telomeric)
- ESCO2 (establishment of sister chromatid cohesion N-acetyltransferase 2)
- AAAS (aladin WD repeat nucleoporin)
- CDKL5 (cyclin dependent kinase like 5)
- CLCF1 (cardiotrophin like cytokine factor 1)
- MAN2B1 (mannosidase alpha class 2B member 1)
- LRP2 (LDL receptor related protein 2)
- DDX12P (DEAD/H-box helicase 12, pseudogene)
- CDH23 (cadherin related 23)
- NEU1 (neuraminidase 1)
- GORAB (golgin, RAB6 interacting)
- TBX22 (T-box transcription factor 22)
- WNT10A (Wnt family member 10A)
- TOE1 (target of EGR1, exonuclease)
- CFTR (CF transmembrane conductance regulator)
- ALPL (alkaline phosphatase, biomineralization associated)
- PLCB4 (phospholipase C beta 4)
- FANCC (FA complementation group C)
- BCKDHB (branched chain keto acid dehydrogenase E1 subunit beta)
- TBC1D24 (TBC1 domain family member 24)
- MYO7A (myosin VIIA)
- FGFR2 (fibroblast growth factor receptor 2)
- GSC (goosecoid homeobox)
- UBE3A (ubiquitin protein ligase E3A)
- SIL1 (SIL1 nucleotide exchange factor)
- HPSE2 (heparanase 2 (inactive))
- GJB6 (gap junction protein beta 6)
- INPP5K (inositol polyphosphate-5-phosphatase K)
- GHR (growth hormone receptor)
- TMEM237 (transmembrane protein 237)
- DPH1 (diphthamide biosynthesis 1)
- GABBR2 (gamma-aminobutyric acid type B receptor subunit 2)
- USP8 (ubiquitin specific peptidase 8)
- SI (sucrase-isomaltase)
- POMT1 (protein O-mannosyltransferase 1)
- APC (APC regulator of Wnt signaling pathway)
- SUMF1 (sulfatase modifying factor 1)
- PQBP1 (polyglutamine binding protein 1)
- HNRNPA1L3 (heterogeneous nuclear ribonucleoprotein A1 like 3)
- PROP1 (PROP paired-like homeobox 1)
- LRIG2 (leucine rich repeats and immunoglobulin like domains 2)
- SMN2 (survival of motor neuron 2, centromeric)
- PCCB (propionyl-CoA carboxylase subunit beta)
- HNRNPA2B1 (heterogeneous nuclear ribonucleoprotein A2/B1)
- PEX7 (peroxisomal biogenesis factor 7)
- ERCC6 (ERCC excision repair 6, chromatin remodeling factor)
- ZEB2 (zinc finger E-box binding homeobox 2)
- NDUFV1 (NADH:ubiquinone oxidoreductase core subunit V1)
- DCLRE1C (DNA cross-link repair 1C)
- GAA (alpha glucosidase)
- BRCA2 (BRCA2 DNA repair associated)
- PSAP (prosaposin)
- WASHC5 (WASH complex subunit 5)
- PKHD1 (PKHD1 ciliary IPT domain containing fibrocystin/polyductin)
- FAH (fumarylacetoacetate hydrolase)
- ASPA (aspartoacylase)
- TYR (tyrosinase)
- STXBP1 (syntaxin binding protein 1)
- ATM (ATM serine/threonine kinase)
- INSR (insulin receptor)
- FREM1 (FRAS1 related extracellular matrix 1)
- SLC39A8 (solute carrier family 39 member 8)
- GNAI3 (G protein subunit alpha i3)
- RYR1 (ryanodine receptor 1)
- NSD2 (nuclear receptor binding SET domain protein 2)
- DDX11L8 (DEAD/H-box helicase 11 like 8 (pseudogene))
- MECP2 (methyl-CpG binding protein 2)
- TGFB2 (transforming growth factor beta 2)
- TREX1 (three prime repair exonuclease 1)
- CRLF1 (cytokine receptor like factor 1)
- RPS19 (ribosomal protein S19)
- DDX11 (DEAD/H-box helicase 11)
- ASXL1 (ASXL transcriptional regulator 1)
- EIF2B5 (eukaryotic translation initiation factor 2B subunit epsilon)
- LETM1 (leucine zipper and EF-hand containing transmembrane protein 1)
- PRUNE1 (prune exopolyphosphatase 1)
- SLC25A15 (solute carrier family 25 member 15)
- PC (pyruvate carboxylase)
- FGD1 (FYVE, RhoGEF and PH domain containing 1)
- HBB (hemoglobin subunit beta)
- ASXL3 (ASXL transcriptional regulator 3)
- TH (tyrosine hydroxylase)
- EDN1 (endothelin 1)
- GUSB (glucuronidase beta)
- TWIST2 (twist family bHLH transcription factor 2)
- GPSM2 (G protein signaling modulator 2)
- PIEZO2 (piezo type mechanosensitive ion channel component 2)
- HNRNPA1L2 (heterogeneous nuclear ribonucleoprotein A1 like 2)
- LONP1 (lon peptidase 1, mitochondrial)
- RPS6KA3 (ribosomal protein S6 kinase A3)
- GRHPR (glyoxylate and hydroxypyruvate reductase)
- HBD (hemoglobin subunit delta)
- BBS2 (Bardet-Biedl syndrome 2)
- GALC (galactosylceramidase)

Gene list: Genes Associated With Rare Diseases
